Disease: immunodeficiency 26
Species: Mus musculus
Database: Alliance of Genome Resources disease annotations
Description: A severe combined immunodeficiency characterized by virtually absent peripheral B and T cells but normal numbers of NK cells, complete block in B-cell differentiation, and a defect in slow repair of DNA double-strand breaks in fibroblasts, that has material basis in homozygous or compound heterozygous mutation in the PRKDC gene on chromosome 8q11.21.
Identifier: DOID:0111961
Synonyms: IMD26; immunodeficiency 26 with or without neurologic abnormalities; PRKDC-related condition; SCID due to DNA-PKcs deficiency; severe combined immunodeficiency due to DNA-PKcs deficiency
Parent terms: is a autosomal recessive disease; is a severe combined immunodeficiency; is a Neurologic Manifestations
Evidence codes: IEA electronic annotation

Associated genes (1):
- Prkdc (protein kinase, DNA activated, catalytic polypeptide): implicated via orthology, IEA based on PRKDC (Hsa)
